Organism: Xenopus laevis
Source: Alliance of Genome Resources disease annotations
Evidence codes: IEA electronic annotation

Associated genes (1):
- c9h2orf69.S (chromosome 9 C2orf69 homolog S homeolog): implicated via orthology, IEA based on C2orf69 (Hsa)

Disease: combined oxidative phosphorylation deficiency 53
A combined oxidative phosphorylation deficiency characterized by congenital-to-infantile onset, hypomyelination, microcephaly, liver dysfunction, and recurrent autoinflammation that has material basis in homozygous mutation in the C2ORF69 gene on chromosome 2q33.
Identifier: DOID:0070426
Synonyms: COXPD53; Elbracht-Isikay syndrome; global developmental delay, progressive microcephaly, structural brain abnormalities, and autoinflammation
Parent terms: is a autosomal recessive disease; is a combined oxidative phosphorylation deficiency
